# encephalitis

Organism: Homo sapiens
Source: Harmonizome dataset HPO Gene-Disease Associations
Set type: phenotype
Association: gene-phenotype associations by mapping disease genes to disease phenotypes
Measurement: association by data aggregation

Encephalitis is a nervous system infectious disease characterized as an acute inflammation of the brain. The usual cause is a viral infection, but bacteria can also cause it. Cases can range from mild to severe. For mild cases, you could have flu-like symptoms. Serious cases can cause severe headache, sudden fever, drowsiness, vomiting, confusion and seizures. (Human Disease Ontology, DOID_9588)

Genes (26):
AMACR, ATRX, BTK, C4A, CIITA, GCDH, HLA-B, IKBKG, IL10, IL12RB2, IL23R, L2HGDH, LBR, MEFV, NOD2, PRF1, RFX5, RFXANK, RFXAP, SH2D1A, SLC6A19, STAT4, TLR4, TMEM70, WAS,
WIPF1

Link: http://compbio.charite.de/hpoweb/showterm?id=HP:0002383
